Gene list: Mast-Cell Activation without Degranulation through IL1R1 and TLR Signaling
Species: Homo sapiens
Database: Enrichr library Elsevier Pathway Collection
Set type: genes taking part in a curated pathway
Resource: http://www.transgene.ru/disease-pathways/

Genes (18):
- CXCL8 (C-X-C motif chemokine ligand 8)
- IL1A (interleukin 1 alpha)
- IL1R1 (interleukin 1 receptor type 1)
- IL6 (interleukin 6)
- IRAK1 (interleukin 1 receptor associated kinase 1)
- IRAK4 (interleukin 1 receptor associated kinase 4)
- MAP2K3 (mitogen-activated protein kinase kinase 3)
- MAP2K6 (mitogen-activated protein kinase kinase 6)
- MAP3K1 (mitogen-activated protein kinase kinase kinase 1)
- MAP3K5 (mitogen-activated protein kinase kinase kinase 5)
- MAP3K7 (mitogen-activated protein kinase kinase kinase 7)
- MAPK14 (mitogen-activated protein kinase 14)
- MYD88 (MYD88 innate immune signal transduction adaptor)
- NFKBIA (NFKB inhibitor alpha)
- NOS2 (nitric oxide synthase 2)
- RAC1 (Rac family small GTPase 1)
- TNF (tumor necrosis factor)
- TRAF6 (TNF receptor associated factor 6)
